Organism: Aspergillus nidulans FGSC A4
Source: Gene Ontology annotations
Aspect: molecular function
Evidence codes: IBA biological aspect of ancestor

Genes annotated directly (1):
- ANIA_10250 (uncharacterized protein): enables, IBA

GO term: uniporter activity
Catalysis of the transport of a single molecular species across a membrane; transport is independent of the movement of any other molecular species.
Identifier: GO:0015292
Synonyms: facilitated diffusion carrier; single-species transporter activity
Parent terms: is a secondary active transmembrane transporter activity
